# NR0B1 (nuclear receptor subfamily 0 group B member 1)

Organism: Homo sapiens
Source: ChEA3 tissue library, liver
Content: genes co-expressed with the factor in samples of this tissue

Co-expressed genes (300):
HSP90B1 ADGRG2 HSPA5 PDIA4 PDIA6 PDIA3 MOSPD1 DUSP13B MANF HS6ST2 HNRNPA1P27 HNRNPA1P64 SLC1A3 CXCL17 LGI4 SPINK1 RPRM RFX6 AC226119.4 DNAJB11 HYOU1 MAGED1 PLEKHH1 FLRT3 COL4A6
TMED9 CRELD1 COL4A5 TBC1D3K TSPYL2 RCBTB1 AFP CASK MAGED4B MS4A18 PGF DDOST PRSS46P CST5 CD3D ZNF165 CRELD2 H2AP TRNP1 ZSCAN12P1 GGTLC5P TMEM50B SMARCA1 AK4 SPINT1
GPC3 GGT3P RP11-420K14.1 CLDN18 S100A13 ATP2A2 PKDCC PRDX4 OTX2 NRDC VN1R51P RAB15 ZNF761 GOLM1 BCORL1 MIA-RAB4B DRAXINP1 GAS2L1P2 CALR ZNF558 PARM1 ANAPC4 PRKCSH LAMA1 SPON1
HMGB3P31 OCLN OFD1 SLC25A36 RP11-417L14.1 HERPUD1 BATF3 AC013268.3 LCN9 CAMKV SLC35A2 ISX ZNF223 TOP3B SLC39A7 TCEAL9 ZG16 DRD5P2 P2RY6 IHH SLC9A6 CNOT11 TRIM54 STT3A PTPRM
CTD-2503O16.1 NAP1L4P1 ZNF211 ZNF204P CH17-248H7.2 TMEM164 MSTO1 ZNF614 ZDHHC9 DNAJC3 MOV10 KCND1 FAM9A PSORS1C2 NEDD4L NEU1 UBE2Q2 XXBAC-BPG111L9.8 PWWP3B EBF4 ERP29 AC078899.3 ZMYM3 RPN2 STX3
FLRT2 AC087762.1 OVOL2 JADE3 OR8Q1P TNFRSF10B IGSF3 SYTL5 NUCB1 ESRP1 SLIT1 UBQLN4 HOOK3 UGT1A5 MOGS MYO3A VAT1 PHF23 MTCO2P12 ZSCAN4 CTD-2331H12.5 SYT6 F11R OOSP2 SEL1L
PRDX1 MIS12 SLC9A7 EPCAM BRICD5 MRPL18 BIN1 ERP44 APBB1 FYRD1 DDIT3 CAPRIN2 MSTO2P SOAT2 SURF4 ASRGL1 DAGLA GANAB MAP3K15 FAM219B MEP1A RCC2P6 CYMP RP5-1187M17.10 DOCK3
GAL3ST3 C1orf116 RFPL3 CEACAM19 ACSL4 ATP9A STK39 OCRL NR6A1 PVR PDCL3P4 SSXP10 NUDT9 IGF2BP2 CAPN14 SLC29A2 KPNA3 HEPH KLB CAPN12 TRPV6 TOP6BL GGTLC3 SALL4 IL37
EDA2R RAB17 PHF8 ZSWIM5P2 CACNA1F LHFPL2 FKBP11 ASXL1 SCMH1 MYRFL STT3B GLP1R PLXNA3 F2RL1 ZBTB40 FGB GNAS SLC7A6 CPE MBD1 NECTIN2 MANBA SEC31A ALOX15B RP11-554D15.2
PACSIN2 CBX3P6 TCP1 CANX EDA PGM3 TYRO3 REEP1 TFCP2L1 KDM5C GJA1 AK4P1 GTF2IP4 FOXG1 TTC39A ZRANB3 LL0XNC01-131B10.2 CXCL16 SEC11A SRSF12 ABCA7 PKIB C1QL2 ALPK3 ERMP1
GULP1 NT5C2 GGA3 CDX2 SLC9D1 PDIA5 RP11-134F2.8 C5 MERTK MIER3 ARID3B SEC61A1 UBA1 MORF4L2 RP11-560L11.1 NFRKB OSBPL2 ZNF160 UNC93A ZNF189 RPS6KA3 JPT2 PHB1P13 ZNF222 ZNF432
FAM163A MVD SEMA6A ENPP7P11 CNKSR1 SKP2 AL355480.4 TMEM31 BRSK2 MRPS6 NCAPD2P1 TMEM41B NSUN7 MFGE8 FAF2 SETD6P1 FMOD SUCO AP3D1 ZNF826P ANO9 GNPDA1 CLEC18C ZNF177 PPIB
